# protein localization to vacuole

Organism: Canis lupus familiaris
Source: Gene Ontology annotations
Aspect: biological process
Evidence codes: IEA electronic annotation

A process in which a protein is transported to, or maintained at, a location in a vacuole.

Genes annotated directly (2):
- GBP1 (guanylate binding protein 1): involved in, IEA
- LMBRD1 (LMBR1 domain containing 1): involved in, IEA

Further genes annotated to more specific terms (53):
AP3D1, AP4M1, ATP13A2, CACNG2, CACNG3, CACNG4, CACNG5, CACNG7, CACNG8, CLU, GGA3, GID4, GLMP, GNPTAB, HGS, KICS2, KPTN, LAMP2, M6PR, MON1A, MON1B, MON2, NBR1, NEDD4, PIK3R4,
PTPN23, PXK, RRAGA, RRAGC, RTN4, SCARB2, SH3BP4, SMURF1, SNF8, SNX16, SORL1, STAM, SZT2, VPS13A, VPS13C, VPS25, VPS28, VPS36, VPS37A, VPS37B, VPS37C, VPS37D, VPS41, VPS4A, VPS53,
VPS54, VPS8, ZFYVE16

Identifier: GO:0072665
Synonyms: protein localisation to vacuole
Parent terms: is a protein localization to organelle
Child terms with annotated genes: protein targeting to vacuole (32); protein transport to vacuole involved in ubiquitin-dependent protein catabolic process via the multivesicular body sorting pathway (6); protein localization to lysosome (33)
